Organism: Homo sapiens
Source: Harmonizome dataset NURSA Protein-Protein Interactions
Set type: interacting protein
Association: protein-protein associations by co-occurrence of proteins in complexes recovered using IP-MS
Measurement: protein complex by immuno-precipitation followed by mass spectrometry

Genes (1):
- TOX4 (TOX high mobility group box family member 4)

Gene set: PPP1R10
protein phosphatase 1, regulatory subunit 10. This gene encodes a protein phosphatase 1 binding protein. The encoded protein plays a role in many cellular processes including cell cycle progression, DNA repair and apoptosis by regulating the activity of protein phosphatase 1. This gene lies within the major histocompatibility complex class I region on chromosome 6, and alternatively spliced transcript variants have been observed for this gene. [provided by RefSeq, Jul 2012] (NCBI Entrez Gene Database, 5514)
Link: http://www.ncbi.nlm.nih.gov/gene/5514
